Organism: Arabidopsis thaliana
Source: Gene Ontology annotations
Aspect: biological process
Evidence codes: IBA biological aspect of ancestor

Genes annotated directly (1):
- AT4G17260 (Lactate/malate dehydrogenase family protein): involved in, IBA

GO term: pyruvate fermentation to lactate
The anaerobic chemical reactions and pathways resulting in the breakdown of pyruvate into D-lactate or L-lactate.
Identifier: GO:0019244
Synonyms: lactate anabolism from pyruvate; lactate biosynthetic process from pyruvate; lactate formation from pyruvate; lactate synthesis from pyruvate
Parent terms: is a lactate metabolic process; is a pyruvate fermentation
